# plasma membrane raft

Organism: Homo sapiens
Source: Harmonizome dataset GO Cellular Component Annotations 2023
Set type: cellular component
Association: gene-cellular component associations from curated gene annotations
Measurement: association by literature curation

A membrane raft that is part of the plasma membrane. (Gene Ontology, GO_0044853)

Genes (83):
SCN5A FLOT1 SMO TFPI CLN3 PRTN3 LCP2 ATP2B4 TEX101 PLVAP SELE CAV1 CHRNA3 CAVIN2 ASAH2 CHRNB2 LRP6 POPDC1 TREM2 CAVIN1 CR1 CD320 MYOF RANGRF SRC
BMPR2 DYNLL1 AKAP6 EHD2 ADCY8 STIM1 PACSIN2 F2R PLPP1 EMP2 FXYD1 KCNA5 BMPR1A CHRNA7 CD36 CAV3 INSR HDAC6 ORAI1 MYL1 PTGIS LRP4 ITGB2 SKAP1 IRS1
CAVIN4 CAVIN3 CDH13 FLOT2 CAV2 KCNMA1 CD177 SELPLG KIF18A JAK2 MAPK3 SCARB1 PTCH1 NOS3 MS4A4A SMPD2 ADTRP PRKACA LRP8 LYPD4 MS4A1 MAPK1 TGFBR2 PRKAR1A ADD2
EZR PRKAR2A KCND2 CD8A PLPP2 HCK NOS1AP ITGAM

Link: http://amigo.geneontology.org/amigo/term/GO:0044853
